# inorganic cation import across plasma membrane

Organism: Rattus norvegicus
Source: Gene Ontology annotations
Aspect: biological process
Evidence codes: IBA biological aspect of ancestor; IDA direct assay; IEA electronic annotation; ISO sequence orthology

The directed movement of inorganic cations from outside of a cell, across the plasma membrane and into the cytosol.

Genes annotated directly (5):
- Nalf1 (NALCN channel auxiliary factor 1): involved in, IBA; IEA; ISO
- Cnga3 (cyclic nucleotide gated channel subunit alpha 3): involved in, IDA PMID:9278419
- Slc8a1 (solute carrier family 8 member A1): involved in, IEA
- Nalf2 (NALCN channel auxiliary factor 2): involved in, IBA
- Slc12a2 (solute carrier family 12 member 2): involved in, IEA; ISO

Further genes annotated to more specific terms (94):
Abcc9, Aqp8, Asic5, Atp12a, Atp1a1, Atp1a2, Atp1a3, Atp1a4, Atp1b1, Atp1b2, Atp1b3, Atp4a, Atp4b, Cacna1a, Cacna1b, Cacna1c, Cacna1d, Cacna1e, Cacna1f, Cacna1s, Fxyd2, Hcn2, Hcn4, Kcnd3, Kcne2,
Kcnh2, Kcnj1, Kcnj10, Kcnj11, Kcnj12, Kcnj13, Kcnj14, Kcnj15, Kcnj16, Kcnj2, Kcnj3, Kcnj4, Kcnj5, Kcnj6, Kcnj8, Kcnj9, Kcnk9, Kcnq1, Pawr, Scn5a, Scnn1a, Scnn1b, Scnn1g, Slc11a2, Slc12a6,
Slc12a7, Slc24a2, Slc24a4, Slc30a5, Slc30a8, Slc31a1, Slc34a1, Slc39a10, Slc39a11, Slc39a12, Slc39a14, Slc39a2, Slc39a3, Slc39a4, Slc39a5, Slc39a6, Slc39a8, Slc5a1, Slc5a2, Slc5a6, Slc6a1, Slc8a2, Slc8a3, Slc9a1, Slc9a2,
Slc9a3, Slc9a4, Slc9a5, Slc9a6, Slc9a9, Slc9c1, Slc9c2, Steap2, Steap3, Steap4, Trpm1, Trpm2, Trpm4, Trpv1, Trpv2, Trpv3, Trpv4, Trpv5, Trpv6

Identifier: GO:0098659
Synonyms: inorganic cation import into cell
Parent terms: is a inorganic ion import across plasma membrane
Child terms with annotated genes: zinc ion import across plasma membrane (12); calcium ion import across plasma membrane (20); copper ion import across plasma membrane (3); iron ion import across plasma membrane (4); sodium ion import across plasma membrane (24); ammonium import across plasma membrane (1); potassium ion import across plasma membrane (37)
